palmitoyltransferase activity
Rattus norvegicus, Gene Ontology annotations

Catalysis of the transfer of a palmitoyl (CH3-[CH2]14-CO-) group to an acceptor molecule.

Identifier: GO:0016409
Parent terms: is a acyltransferase activity, transferring groups other than amino-acyl groups
Child terms with annotated genes: O-palmitoyltransferase activity (5); C-palmitoyltransferase activity (4); protein-cysteine S-palmitoyltransferase activity (28)
Aspect: molecular function
Evidence codes: IBA biological aspect of ancestor; IEA electronic annotation; ISO sequence orthology; ISS sequence or structural similarity

Genes annotated directly (3):
- Zdhhc5 (zDHHC palmitoyltransferase 5): enables, IEA; ISS; IBA; ISO
- Hhat (hedgehog acyltransferase): enables, IBA; IEA; ISO
- Zdhhc17 (zDHHC palmitoyltransferase 17): enables, IEA; ISS; ISO

Genes annotated directly: enables, IEA (6):
- Zdhhc24 (zDHHC palmitoyltransferase 24)
- Zdhhc22 (zDHHC palmitoyltransferase 22)
- Zdhhc25 (zinc finger, DHHC-type containing 25)
- Zdhhc19 (zDHHC palmitoyltransferase 19)
- Zdhhc11 (zDHHC palmitoyltransferase 11)
- Zdhhc23 (zDHHC palmitoyltransferase 23)

Genes annotated directly: enables, IEA; ISO (16):
Zdhhc12, Zdhhc1, Zdhhc3, Zdhhc15, Zdhhc18, Zdhhc14, Zdhhc7, Zdhhc20, Zdhhc16, Zdhhc8, Zdhhc13, Zdhhc9, Zdhhc2, Zdhhc4, Zdhhc6, Zdhhc21

Further genes annotated to more specific terms (12):
- Sptlc1 (serine palmitoyltransferase, long chain base subunit 1)
- Sptlc3 (serine palmitoyltransferase, long chain base subunit 3)
- Cpt1c (carnitine palmitoyltransferase 1c)
- Sptlc2 (serine palmitoyltransferase, long chain base subunit 2)
- Kmt2c (lysine methyltransferase 2C)
- Ykt6 (YKT6 vesicular SNARE protein)
- Sptssa (serine palmitoyltransferase, small subunit A)
- Glul (glutamate-ammonia ligase)
- Lrat (lecithin retinol acyltransferase)
- Cpt1a (carnitine palmitoyltransferase 1A)
- Cpt2 (carnitine palmitoyltransferase 2)
- Cpt1b (carnitine palmitoyltransferase 1B)
